aconitate hydratase activity
Bos taurus, Gene Ontology annotations

Catalysis of the reaction: citrate = isocitrate. The reaction occurs in two steps: (1) citrate = cis-aconitate + H2O, (2) cis-aconitate + H2O = isocitrate. This reaction is the interconversion of citrate and isocitrate via the labile, enzyme-bound intermediate cis-aconitate. Water is removed from one part of the citrate molecule and added back to a different atom to form isocitrate.

Identifier: GO:0003994
Synonyms: aconitase activity
Parent terms: is a hydro-lyase activity
Aspect: molecular function
Evidence codes: IBA biological aspect of ancestor; IDA direct assay; IEA electronic annotation; ISS sequence or structural similarity

Genes annotated directly (3):
- ACO2 (aconitase 2): enables, IDA PMID:1334546; IEA; ISS; IBA
- IREB2 (iron responsive element binding protein 2): enables, IBA
- ACO1 (aconitase 1): enables, IDA PMID:1281544; IDA PMID:1334546; IEA; ISS; 1 more
